microRNA set: SMIM13
Species: Homo sapiens
Database: miEAA, NPInter mature

microRNAs (10):
- hsa-miR-140-3p
- hsa-miR-15a-3p
- hsa-miR-15b-3p
- hsa-miR-16-1-3p
- hsa-miR-195-3p
- hsa-miR-424-3p
- hsa-miR-497-3p
- hsa-miR-501-3p
- hsa-miR-502-3p
- hsa-miR-6838-5p
